Organism: Schizosaccharomyces pombe
Source: Gene Ontology annotations
Aspect: biological process
Evidence codes: EXP inferred from experiment; IBA biological aspect of ancestor; IEA electronic annotation; ISO sequence orthology

Genes annotated directly (7):
- dug1 (dipeptidase Dug1): involved in, ISO
- ggg1 (glutathione-specific gamma-glutamylcyclotransferase Ggg1): involved in, IEA; IBA
- ggt1 (gamma-glutamyltranspeptidase Ggt1): involved in, EXP PMID:15052323; IEA; IBA
- ggt2 (gamma-glutamyltranspeptidase Ggt2): involved in, EXP PMID:15920625; IEA; IBA
- SPOM_SPAC11D3.14C (oxoprolinase): involved in, IBA
- SPOM_SPAC11D3.15 (ATP-hydrolizing 5-oxoprolinase): involved in, IBA
- SPOM_SPCC757.05C: involved in, ISO

GO term: glutathione catabolic process
The chemical reactions and pathways resulting in the breakdown of glutathione, the tripeptide glutamylcysteinylglycine, which acts as a coenzyme for some enzymes and as an antioxidant in the protection of sulfhydryl groups in enzymes and other proteins.
Identifier: GO:0006751
Synonyms: glutathione breakdown; glutathione catabolism; glutathione degradation
Parent terms: is a glutathione metabolic process; is a modified amino acid catabolic process; is a sulfur compound catabolic process
